GTEx eQTL
Organism: Homo sapiens
Source: Harmonizome
significance values for all gene-SNP pairs testing likelihood that SNP affects gene expression

TRIM4 (rs2527901; SNP on chromosome chr7 (dbSNP))
HLA-DRB5 (rs67456882; SNP on chromosome chr6 (dbSNP))
SPATA20 (rs9890200; SNP on chromosome chr17 (dbSNP))
TPM3P9 (rs4239498; SNP on chromosome chr19 (dbSNP))
PSORS1C3 (rs35303934; SNP on chromosome chr6 (dbSNP))
POLI (rs11083046; SNP on chromosome chr18 (dbSNP))
PPIL3 (rs13412430; SNP on chromosome chr2 (dbSNP))
ARL16 (rs62077189; SNP on chromosome chr17 (dbSNP))
LDHC (rs75819781; SNP on chromosome chr11 (dbSNP))
HLA-DQA2 (rs1048027; SNP on chromosome chr6 (dbSNP))
ZNF593 (rs2232646; SNP on chromosome chr1 (dbSNP))
HSD17B12 (rs2006751; SNP on chromosome chr11 (dbSNP))
PKD1P1 (rs2007413; SNP on chromosome chr16 (dbSNP))
ST20 (chr15:80206511:I; SNP on chromosome chr15 (dbSNP))
NUDT2 (chr9:34338552:D; SNP on chromosome chr9 (dbSNP))
ATG10 (chr5:81281364:D; SNP on chromosome chr5 (dbSNP))
TYW1B (chr7:72251122:I; SNP on chromosome chr7 (dbSNP))
AHSA2P (rs2167564; SNP on chromosome chr2 (dbSNP))
FLVCR1-DT (rs10746438; SNP on chromosome chr1 (dbSNP))
TMEM9B-AS1 (rs2568092; SNP on chromosome chr11 (dbSNP))
TRAF3IP2-AS1 (rs60962769; SNP on chromosome chr6 (dbSNP))
GSTT1 (MERGED_DEL_2_105355; SNP on chromosome chr22 (dbSNP))
ITPA (rs7270101; SNP on chromosome chr20 (dbSNP))
FOXRED1 (rs492154; SNP on chromosome chr11 (dbSNP))
ERCC6L2-AS1 (rs591486; SNP on chromosome chr9 (dbSNP))
NQO2 (rs138616686; SNP on chromosome chr6 (dbSNP))
SIRAL2 (rs738177; SNP on chromosome chr22 (dbSNP))
ZP3 (rs66906873; SNP on chromosome chr7 (dbSNP))
NSA2 (rs72764648; SNP on chromosome chr5 (dbSNP))
CUTALP (rs12684934; SNP on chromosome chr9 (dbSNP))
